Organism: Caenorhabditis elegans
Source: WormEnrichr library Coexpression Predicted GO Biological Process 2018
Set type: genes predicted for the term from their co-expression with genes already linked to it

Genes (183):
ace-2 acn-1 act-1 acy-3 agef-1 ajm-1 alp-1 apa-2 ark-1 atf-2 atgp-1 B0198.3 bli-3 blmp-1 cas-1 ccct-1 cdh-3 che-3 cmtr-1 cogc-1 cogc-4 copa-1 copb-2 cpna-1 csk-1
cst-2 daf-19 daf-2 ddb-1 deb-1 dep-1 dhc-1 dnj-25 dre-1 dys-1 eat-17 eat-6 eef-1A.2 egl-19 egl-44 ego-2 emb-9 epg-5 eps-8 etr-1 exc-5 exc-7 F26A10.2 F43B10.1 F46F11.1
F54D1.6 fbxl-3 fln-1 frm-3 fzo-1 gap-2 gbf-1 gck-4 gcn-1 gmps-1 gon-1 grh-1 hda-4 hecd-1 hgap-2 hlb-1 iars-1 ikb-1 jac-1 jph-1 K02F3.2 klc-2 let-2 let-363 let-805
lin-14 lin-59 lrk-1 madd-2 magi-1 mca-3 mel-11 mes-3 mig-6 mlk-1 mrck-1 mrp-1 mtm-1 mup-2 myo-1 myo-3 myrf-1 nep-2 nhl-1 nol-6 npp-6 pac-1 pad-1 par-1 pat-12
pat-2 pat-4 peb-1 pezo-1 phka-1 pifk-1A plc-1 plx-1 plx-2 pmr-1 pry-1 ptp-3 rbc-1 rgl-1 ric-7 rig-6 rin-1 rme-8 rpm-1 rrc-1 sax-7 sca-1 sec-16A.1 sel-2 shn-1
slo-1 sma-9 smg-1 smp-1 snf-1 soc-2 spc-1 ssl-1 sup-37 syg-1 tag-151 tat-5 tbc-11 tbc-17 ten-1 tftc-1 tln-1 tnt-3 toca-1 toe-1 tol-1 trpp-8 trr-1 tsp-14 tub-2
ubr-1 uig-1 unc-112 unc-116 unc-14 unc-15 unc-16 unc-26 unc-33 unc-44 unc-45 unc-52 unc-53 unc-54 unc-68 unc-70 unc-73 unc-82 unc-83 unc-89 uso-1 vab-1 vab-10 vps-11 vps-50
Y54E10A.11 Y54E2A.4 zag-1 ZC190.4 zfh-2 zfp-1 znfx-1 zoo-1

Gene list: negative regulation of cytoskeleton organization (GO:0051494)
